Organism: Mus musculus
Source: Gene Ontology annotations
Aspect: biological process
Evidence codes: NAS non-traceable author statement

Genes annotated directly (1):
- Jak2 (Janus kinase 2): involved in, NAS PMID:18424709

Further genes annotated to more specific terms (14):
- Pde2a (phosphodiesterase 2A, cGMP-stimulated)
- Akt1 (Akt serine/threonine kinase 1)
- Prlr (prolactin receptor)
- Csf2 (colony stimulating factor 2 (granulocyte-macrophage))
- Npr2 (natriuretic peptide receptor 2)
- Zfp36l2 (zinc finger protein 36, C3H type-like 2)
- Mir21a (microRNA 21a)
- Zfp36 (zinc finger protein 36)
- Csf2ra (colony stimulating factor 2 receptor, alpha, low-affinity (granulocyte-macrophage))
- Stat5a (signal transducer and activator of transcription 5A)
- Cd4 (CD4 antigen)
- Etv3 (ets variant 3)
- Pde1b (phosphodiesterase 1B, Ca2+-calmodulin dependent)
- Mir155 (microRNA 155)

GO term: response to granulocyte macrophage colony-stimulating factor
Any process that results in a change in state or activity of a cell or an organism (in terms of movement, secretion, enzyme production, gene expression, etc.) as a result of a granulocyte macrophage colony-stimulating factor stimulus.
Identifier: GO:0097012
Synonyms: response to GM-CSF; response to granulocyte macrophage colony-stimulating factor stimulus
Parent terms: is a response to cytokine
Child terms with annotated genes: cellular response to granulocyte macrophage colony-stimulating factor stimulus (14)
